Gene list: aqp1
Organism: Homo sapiens
Source: Harmonizome dataset GeneRIF Biological Term Annotations
Set type: biological term
Association: gene-biological term associations from literature-supported statements describing functions of genes
Measurement: association by literature curation
aquaporin 1 (Colton blood group). Aquaporins are a family of small integral membrane proteins related to the major intrinsic protein (MIP or AQP0). This gene encodes an aquaporin which functions as a molecular water channel protein. It is a homotetramer with 6 bilayer spanning domains and N-glycosylation sites. The protein physically resembles channel proteins and is abundant in erythrocytes and renal tubes. The gene encoding this aquaporin is a possible candidate for disorders involving imbalance in ocular fluid movement. Several transcript variants encoding different isoforms have been found for this gene. [provided by RefSeq, Jun 2010] (NCBI Entrez Gene Database, 358)

Genes (19):
AQP1 AQP3 AQP4 AQP5 AQP6 AQP8 AQP9 BCL2 CDH2 EGFR HIF1A PPARG RHAG SLC12A2 SLC12A7 SLC4A10 SLC9A3 TGFB1 VEGFA
